NAD+-histone H2BS6 serine ADP-ribosyltransferase activity
Gallus gallus, Gene Ontology annotations

Catalysis of the transfer of ADP-ribose groups to the serine-6 or an equivalent residue of the N-terminal tail of histone H2B.

Identifier: GO:0140816
Synonyms: NAD+-histone H2B-S6 serine ADP-ribosyltransferase activity; NAD+-histone-serine ADP-ribosyltransferase activity (H2B-S6 specific)
Parent terms: is a NAD+-protein-serine ADP-ribosyltransferase activity
Aspect: molecular function
Evidence codes: IEA electronic annotation

Genes annotated directly (1):
- PARP1 (poly(ADP-ribose) polymerase 1): enables, IEA
